# Primary motor area, Layer 5

Organism: Mus musculus
Source: Enrichr library Allen Brain Atlas
Set type: genes expressed above or below the brain average in a brain structure
Resource: http://www.brain-map.org/

Up-regulated or higher (301):
Abhd14a, Acap3, Actr8, Acvr1b, Adam15, Adamts9, Adrb1, Afap1l1, Ankrd34a, Ap4s1, Apbb3, Aqp2, Arfgef1, Arhgap32, Arl16, Arl5c, Arpp19, Atg9a, Atoh8, Atp1a1, Atrx, Atxn7l3b, Baz2a, Bcas2, Bdkrb1,
Bicra, Bmf, C11ORF57, C12ORF45, C15ORF40, C17ORF59, C17ORF96, C2cd4c, Cadm2, Capn5, Carmil2, Casc3, Ccdc59, Ccdc88a, Ccin, Cd163, Cdc26, Cdca8, Cdh10, Cdh12, Cdk1, Cdkn1b, Cebpe, Cggbp1, Chmp4c,
Chrm3, Clps, Cpne8, Creg2, Ctnna2, Ctnnd2, Cux2, Cyfip2, Cyrib, Dact2, Dclre1c, DEFB116, Dgki, Dnajc13, Dnase1l2, Dpp3, Dpy19l1, Dr1, Dusp3, Dut, Dvl2, E2f8, Echdc1, Egfl7, Egln1,
Egr4, Ensa, Ephb6, Evi5, Faf2, Fat3, Fbxl12, Fbxl2, Fcer2a, Fgfr1op2, Fhod3, Fubp3, Gadd45b, Gadl1, Gatad2b, Gbp5, Gins1, Gins2, Gipc1, Glt8d2, Gnb1l, Gngt2, Gnl1, Gnl2, Gsg1l,
H1f3, H1f6, Hcfc2, Hes5, Hgs, Hhipl1, Hkdc1, Hlx, Hmgcr, Hmmr, Hoxc12, Hpgds, Hspbp1, Htr2a, Ifitm5, Ift74, Imp3, Il17d, Il17ra, Il1rapl2, Insm2, Jsrp1, Kash5, Katnal1, Kcna6,
Kcnh3, Kcnq5, KIAA1244, KIAA1715, Klhl10, Klk5, Krt77, LOC100129361, Ltbr, Ltk, LTO1, Melk, Hgf, Mettl9, Mical2, Mical3, Mllt3, Mmgt1, Mras, Mrpl48, Mrps34, Muc15, Myl4, Myo18a, Nanos1,
Nectin1, Nectin3, Ngrn, Nherf4, Nlgn1, Nlk, Nol4, Nphp1, Nsa2, Nt5c, Ntm, Nubp1, Oip5, Opcml, Opn1sw, Or10j5, Oxsm, Pacc1, Pak5, Pcdhb4, Pcnp, Pdlim7, Phactr3, Pik3c2g, Pik3r5,
Pir, Pak1, Pla2g2e, Pld4, Pmpca, Pnlip, Poldip2, Ppm1l, Ppme1, Ppp1r35, Prex1, Psmg3, Ptbp1, Ptf1a, Ptn, Ptpn11, Ptrh1, Pusl1, Pyroxd2, Qtman, Rab11fip2, Rab39b, Rab3gap2, Ralbp1, Ranbp3,
Rapgef1, Raph1, Rb1, Rexo1, Rgs20, Rnf114, Rnf146, Rnf8, Rock1, Rpap3, Rxrg, Cd36, Sec11a, Sec24c, Secisbp2l, Sel1l, Senp7, Sephs2, Septin1, Serpinb12, Setd2, Sgsm3, Sh2d3c, Sh3bgrl3, Shisa5,
Sirt6, Slc10a1, Slc10a2, Slc30a4, Slc35h1, Slc9a9, Slfn5, Slx4, Smchd1, Smtnl1, Smyd3, Snrnp35, Snrpd1, Snw1, Snx13, Soat2, Spag5, Srpx, St6gal2, Stap1, Stard8, Susd5, Sytl2, Tada3, Tbc1d30,
Tcf21, Tecpr2, Tfec, Thap4, Thnsl1, Ticam2, Tmed9, Tmeff1, Tmem11, Tmem14a, Tmem215, Tmem63c, Tnfrsf11a, Tnfrsf18, Tor1aip2, Trak2, Tsga10ip, Tsn, Tspan11, Tspan14, Ttc7, Ttll11, Tubgcp6, Txlnb, Txn2,
Ube2d1, Ube2e1, Ube2e2, Ubtd2, Ubxn6, Unc45a, Usp12, Uxs1, Vapa, Vmo1, Wdr26, Wdr4, Wnt10a, Wwc1, Xpnpep1, Zbtb45, Zfand1, Zfp143, Zfp260, Zfp507, Zfp523, Zfp647, Zfp74, Zfp771, ZNF25,
ZNF471

Down-regulated or lower (300):
A2m, Abat, Abhd4, ACSM2A, Adam11, Adam30, Adamts2, Adamts1, Adipor2, Aif1l, Ak8, Aldh1a2, Alkbh3, Amdhd2, Amigo2, Ampd3, Amy2b, Ankfn1, Ankrd55, Anln, Anxa2, Apeh, APOBEC3B, Apool, Aqp4,
Arhgef10, Arrdc3, Aspa, Atf3, Atp11a, Atp13a4, Atp5pf, Baiap3, Bcan, Btg1, C1ql2, Ca14, Ca2, Cachd1, Calb2, Calcr, Carhsp1, Cav1, Ccdc137, Cd63, Cd74, Cd81, Cdh24, Cds2, Cep120,
Cep70, Cgnl1, Chpt1, Chst2, Clic6, Clptm1l, Cmtm5, Cnn3, Col5a2, Col6a6, Col9a1, Copb2, Cryab, Crybg3, Csrp1, Ctnna3, Cul7, Daam2, Dcn, Ddc, Dennd5a, Dgka, Dlk1, Dpysl3, Ece2,
Ecel1, Edem1, Emg1, Eml6, Endod1, Entpd6, Entrep1, Epgn, Ets1, Fabp7, Fam76b, Fbln1, Fbxl13, Fgd5, Fgf20, Fgfr1, Fgfr2, Fnta, Fzd8, Gabrq, Gal, Galnt1, Galr1, Gast, Gatm,
Get1, Gfap, Gfra1, Ghr, Gjc3, Gkap1, Glo1, Glra2, Gltp, Glul, Gmps, Gpc4, Gpx3, Grb10, Grik1, Gsdme, Gtf3c2, Ngb, Hepacam, Higd1a, Hmgcs2, Hopx, Hs6st2, Hspb8, Htr2c,
Idh2, Igf2, Ikzf1, Il13ra1, Il17rb, Inpp4b, Iqcf1, Irf6, Isoc1, Itgb1bp1, Itih3, Izumo1, Izumo3, Jam2, Jarid2, Kcnj13, Kif18b, Kif5b, Krt25, Lamb2, Lat, Lcn9, Lefty2, Lgals8, LGALS9B,
Lhx5, Lmbr1l, Lmo1, LOC730159, Lpar1, Lrig1, Lrrc42, Mageb1, Maged2, Magel2, Mall, Maob, Map2k6, Ebf3, Mettl21a, Mgp, Mki67, Mmp9, Mobp, Mog, Mag, Mtrr, Mylk, Ndrg1, Ndufaf2,
Necab2, Nfil3, Nfyc, Nr2e3, Nr4a2, Nts, Oaz2, Odad2, Olfml1, Oprm1, Optn, Or4c3, Or6s1, Os9, Osbpl9, P2ry14, Pacs2, Pafah1b3, Palb2, Parvg, Pcdha7, Pcdhb1, Pcsk6, Pde1c, Pdk4,
Peg10, Peli2, Phgdh, Pigp, Pla2g12a, Pla2g7, Plcb3, Plcd1, Plekhf2, Plekhg2, Plekhh1, Plxnc1, Pnck, Pofut2, Mbp, Prss45, Ptgds, Pmp22, Qki, Rasgrp3, Rc3h1, Rcan3, Rcbtb2, Rec8, Ret,
Rfk, Rhog, Rpn2, Rsu1, Rxrb, S100a16, Scarb1, Scml4, Selenop, Sema3b, Sema4g, Sema6a, Sema6d, SERPINB1, Serpinh1, Sh2d1b1, Shisal1, Slc17a6, Slc18a2, Slc29a1, Slc31a1, Slc36a4, Slc38a1, Slc38a4, Slc4a2,
Slc5a3, Slc6a12, Slc6a9, Slc8a3, Smoc1, Smtn, Snx22, Socs6, Sox10, Sox13, Sparc, Srebf1, Sspo, St8sia4, Stat3, Stk32a, Syt10, Sytl3, Tacr3, TAS2R7, Tbc1d4, Tbkbp1, Tmem176a, Tmem225, Tmem63a,
Tmub1, Tmx1, Tppp3, Trhr, Trpm3, Tspan2, Ttyh2, Tulp4, Txnip, Vav1, Vit, Vwa1, Wnt16, Wscd1, Xbp1, Ythdf2, Zbtb20, Zcchc12, Zfhx3, Zfp263, Zfp423, Zfp474, Zfp521, Zkscan17, Znhit6
